Organism: Rattus norvegicus
Source: Rat Genome Database Pathway Ontology annotations
Evidence codes: ISO sequence orthology

Genes annotated directly (4):
- Tamm41 (TAM41 mitochondrial translocator assembly and maintenance homolog): ISO PMID:24769127
- Crls1 (cardiolipin synthase 1): ISO PMID:24769127
- Ptpmt1 (protein tyrosine phosphatase, mitochondrial 1): ISO PMID:24769127
- Pgs1 (phosphatidylglycerophosphate synthase 1): ISO PMID:24769127

Pathway: cardiolipin biosynthetic pathway
Those metabolic reactions involved in the synthesis of cardiolipin, a molecule important for mitochondrial function.
Identifier: PW:0001345
Parent terms: is a cardiolipin metabolic pathway
